Organism: Homo sapiens
Source: MSigDB 2026.2.Hs, GO biological process

Members (31):
- ADM (adrenomedullin)
- AKR1C3 (aldo-keto reductase family 1 member C3)
- BGLAP (bone gamma-carboxyglutamate protein)
- BMP2 (bone morphogenetic protein 2)
- BMP5 (bone morphogenetic protein 5)
- BMP6 (bone morphogenetic protein 6)
- CACNA1H (calcium voltage-gated channel subunit alpha1 H)
- CLCN2 (chloride voltage-gated channel 2)
- CREB1 (cAMP responsive element binding protein 1)
- CYP11B1 (cytochrome P450 family 11 subfamily B member 1)
- CYP11B2 (cytochrome P450 family 11 subfamily B member 2)
- CYP17A1 (cytochrome P450 family 17 subfamily A member 1)
- CYP21A2 (cytochrome P450 family 21 subfamily A member 2)
- DAB2 (DAB adaptor protein 2)
- DGKQ (diacylglycerol kinase theta)
- DKK3 (dickkopf Wnt signaling pathway inhibitor 3)
- DKKL1 (dickkopf like acrosomal protein 1)
- EGR1 (early growth response 1)
- FANCD2OS (FANCD2 opposite strand)
- FSHB (follicle stimulating hormone subunit beta)
- GGCX (gamma-glutamyl carboxylase)
- GPRC6A (G protein-coupled receptor class C group 6 member A)
- H6PD (hexose-6-phosphate dehydrogenase/glucose 1-dehydrogenase)
- HSD17B1 (hydroxysteroid 17-beta dehydrogenase 1)
- HSD17B3 (hydroxysteroid 17-beta dehydrogenase 3)
- HSD3B1 (hydroxy-delta-5-steroid dehydrogenase, 3 beta- and steroid delta-isomerase 1)
- LHB (luteinizing hormone subunit beta)
- REST (RE1 silencing transcription factor)
- SCP2 (sterol carrier protein 2)
- SRD5A2 (steroid 5 alpha-reductase 2)
- WNT4 (Wnt family member 4)

Gene set: GOBP_OLEFINIC_COMPOUND_BIOSYNTHETIC_PROCESS
olefinic compound biosynthetic process
Exact source: GO:0120255
